Organism: Homo sapiens
Source: miEAA, miRTarBase mature

microRNAs (23):
hsa-miR-4284, hsa-miR-6741-3p, hsa-miR-1304-3p, hsa-miR-4536-5p, hsa-miR-194-5p, hsa-miR-4700-5p, hsa-miR-181c-3p, hsa-miR-21-5p, hsa-miR-1307-3p, hsa-miR-6855-5p, hsa-miR-326, hsa-miR-4667-5p, hsa-miR-8089, hsa-miR-637, hsa-miR-4638-5p, hsa-miR-4728-3p, hsa-miR-7155-5p, hsa-miR-6890-3p, hsa-miR-193b-5p, hsa-miR-3170, hsa-miR-590-5p, hsa-miR-330-5p, hsa-miR-4772-3p

microRNA set: C8orf17
